symbiont entry into host
Candida albicans SC5314, Gene Ontology annotations

Entry of a symbiont into the body, tissues, or cells of a host organism as part of the symbiont life cycle. The host is defined as the larger of the organisms involved in a symbiotic interaction.

Identifier: GO:0044409
Synonyms: entry into host; host invasion; host penetration; invasion into host; invasion of host; penetration into host
Parent terms: is a biological process involved in interaction with host
Aspect: biological process
Evidence codes: IDA direct assay; IMP mutant phenotype; IPI physical interaction

Genes annotated directly (16):
- RIM101 (alkaline-responsive transcriptional regulator): acts upstream of or within, IMP PMID:20375342
- RIM13 (Rim13p): acts upstream of or within, IMP PMID:20375342
- ALS1 (adhesin factor ALS1): acts upstream of or within, IDA PMID:15128742
- ALS3 (adhesin ALS3): acts upstream of or within, IDA PMID:15128742
- RBT1 (adhesin RBT1): acts upstream of or within, IMP PMID:41165448
- RIM20 (Rim20p): acts upstream of or within, IMP PMID:20375342
- TPK2 (cAMP-dependent protein kinase catalytic subunit): acts upstream of or within, IMP PMID:15760450
- EFG1 (KilA-N domain-containing central transcriptional regulator EFG1): acts upstream of or within, IMP PMID:15760450
- TUP1 (chromatin-silencing transcriptional regulator): acts upstream of or within, IMP PMID:15209998
- PHR1 (Phr1p): acts upstream of or within, IMP PMID:20375342
- ENO1 (phosphopyruvate hydratase): acts upstream of or within, IPI with UniProtKB:P00747 PMID:12867553
- RIM8 (Rim8p): acts upstream of or within, IMP PMID:20375342
- HSP70 (Hsp70 family chaperone): acts upstream of or within, IMP PMID:21085601
- RHR2 (glycerol-1-phosphatase): acts upstream of or within, IMP PMID:26213976
- KEX2 (kexin): acts upstream of or within, IMP PMID:41165448
- ALS5 (Als5p): acts upstream of or within, IDA PMID:15128742
